Organism: Homo sapiens
Source: ChEA3 tissue library, retina
Content: genes co-expressed with the factor in samples of this tissue

Co-expressed genes (300):
COL1A1, TNC, LTBP1, COL5A2, COL6A2, POSTN, GALNT5, LRRC17, ANPEP, COL6A1, TRPA1, FOXL1, PAMR1, DPP4, COL6A3, CTHRC1, PDE5A, SNAI2, GPR20, FZD7, KDELR3, PCOLCE, AC009517.2, FOXF1, TWSG1,
TNFRSF11B, BDKRB2, SOCS1, MRGPRF, EMILIN1, PTGER2, HBD, ADAMTS2, RIPOR3, LPAR1, CD248, RP11-100G15.10, CDC42EP5, COL1A2, TEX29, RECK, CHRM2, CCDC68, PDGFRA, CCN4, RP11-404P21.9, COL12A1, ANO4, PRRX2, ACTG2,
HIC1, ANGPT1, SERPINH1, FKBP10, WNT5A, CTD-2210A23.1, RP1-140K8.3, LYPD1, TNFRSF10D, TAF7L, HGF, CLEC11A, ADAM33, HOXB5, PTGS1, LACC1, PDGFRL, CPED1, GLIPR2, SHISA3, PTK7, SH3RF3, FKBP14, COL5A1, PAPPA,
SRPX2, CDKN1A, RP11-861L17.2, EDNRA, S1PR2, MRC2, TMEM119, TNFRSF19, PCDH18, LY96, FILIP1L, ARID5B, CASS4, EFNB1, ITGA2, LUM, COL4A2, ST3GAL1, LAMB1, TRHDE, CREB3L1, RAB13, TRBV11-3, MXRA8, ALDH1L2,
COL4A1, ABCC4, DSEL, CAVIN3, CD99, TRPV2, COL4A5, HOXB3, NOTCH3, F2R, MYL9, BDNF, ANTXR1, GPX8, MSC, PLAT, RAC2, EVA1B, RCN3, IL1R1, ZCCHC13, WNT2, BDKRB1, SEC24D, RP13-461N9.2,
HOXB4, CKAP4, CHPF2, TAGLN, FKBP7, HOXA5, P3H2, SLC2A10, TEK, TEAD3, GBP3, PXDN, CDK2AP1, ARSJ, SIX4, KITLG, TXNDC5, TBX3, RAB7B, RP11-178C3.8, RP11-686D22.3, GDF5, USP44, TPM2, FTL,
RP11-686D22.7, POFUT2, PRAG1, RP11-807C20.2, CCN2, OLFML2A, LTBP4, CXCL10, RASL11A, AC093162.3, DIRC1, ZCCHC24, CALD1, HOXA2, MSX2, GXYLT2, RND3, ACVRL1, SRPX, ATP10A, PARVA, SEC31A, PDLIM2, PDLIM1, DAB2,
MAN2B2, GBP1, TCF21, ECM1, NID2, FAM114A1, TSLP, HHEX, LAMC1, KDELR2, GASK1B, KISS1, TRIM5, PALLD, CCL7, HOXB2, CASP1, TBXAS1, QSOX1, IL7R, FIBCD1, RP11-65B7.2, FGL2, FSTL1, WARS1,
KLHL5, SPSB1, ADGRA2, RPL36P2, ZMAT3, ITGA1, CCL2, EHD2, PRKG1, TNFRSF10C, CAVIN2, FHL3, NEXN, MYLK, HOXA7, MT1L, VN1R96P, EDEM2, PCYT1A, NRK, FAT1, SPMAP2L, GRK5, S100A11, LOX,
PLOD1, C5orf46, SH3PXD2A, COL7A1, CD109, DDI1, EFEMP2, STARD5, SPARC, ZNF503, IKBKE, AHRR, APOBEC3C, BBC3, TMEM87B, TNFRSF21, TGFB1I1, RRBP1, BTN3A3, CERCAM, TRIM55, RFX8, AGKP1, RUNX1, TMEM263,
TAX1BP3, AC004911.2, ALPK2, MMP1, SHROOM2P1, LOXL1, SLC7A11, CLMP, RAB43, SLC9A9, TMEM256-PLSCR3, RPL17P40, C11orf24, RSU1, CNN2, CAVIN1, DUXA, ISG15, CDY4P, CHSY1, GPC6, EXT1, PYCARD, SEPTIN11, ACTN1,
MMP23B, CALU, CTD-2228K2.1, BMP1, ICAM5, EYA4, GREM1, HMCN1, PPIC, CCDC71L, P3H1, LCE2C, IKBIP, SSC5D, FKBP9, ITGA11, WIPI1, CDKN2B, ADAMTS15, SNRPGP5, DNAI3, FOXF2, ZYX, PODN, PDLIM7

Transcription factor: ZNF469 (zinc finger protein 469)
